T helper(Th) cell, Skin, Melanoma
Homo sapiens, CellMarker 2.0

Papers: Functional heterogeneity of lymphocytic patterns in primary melanoma dissected through single-cell multiplexing. eLife 2020 (PMID 32057296) | Immune checkpoint inhibitors increase T cell immunity during SARS-CoV-2 infection. Science advances 2021 (PMID 34407944)
Tissue: Skin
Condition: Melanoma

Marker genes (6):
- CCR4 (C-C motif chemokine receptor 4): experiment (PMID 34407944)
- CCR6 (C-C motif chemokine receptor 6): experiment (PMID 34407944)
- CD3: experiment (PMID 32057296)
- CD4 (CD4 molecule): experiment (PMID 32057296)
- CXCR3 (C-X-C motif chemokine receptor 3): experiment (PMID 34407944)
- ITGAX (integrin subunit alpha X): reported as CD11C; experiment (PMID 34407944)
